Organism: Rattus norvegicus
Source: miEAA, GO Annotations indirect mature

microRNAs (5):
- rno-miR-494-3p
- rno-miR-29b-1-5p
- rno-let-7a-5p
- rno-let-7d-5p
- rno-let-7e-5p

microRNA set: cellular response to cisplatin (GO:0072719)
